# FGFR1 (fibroblast growth factor receptor 1)

Organism: Homo sapiens
Source: KEA3, STRING library
Content: functional partners from STRING

Associated proteins (1858):
KRT19 TNK2 HPSE TWIST2 GDF10 E2F1 NDST2 CDH8 APLN OSR2 HMCN2 ANOS1 CCR2 TAC3 FRZB LRRFIP1 APOE NTNG2 FGF10 GLI1 CD2 EGF ARHGAP1 DNMT1 FAT4
FAM135B DOCK2 MOCS3 FUT8 CLCN6 NUMB DNASE2B EGFR AXIN1 TCF7L2 COL18A1 OTX1 EREG EPHA3 YEATS4 VAV3 FGF19 GHRHR PIAS1 IL26 ASXL1 IGF2 ERLIN2 IBSP PDPN
NR4A2 ITPKB KL SMAD4 MACF1 CBFB SDC4 MANF TCF7 KRT8 HHIP ANXA1 ITPKC TNS2 AMH MSH2 PLCB3 PGF ADAMTS1 TCF4 TACC2 ALOX5 NSD2 CDKN3 LCP2
CHL1 SOS2 CNTN4 PHKA2 PLPP5 COL5A1 FMN1 HESX1 MEIS1 IL6ST MSI2 RBFOX1 NFE2L2 CDKN2A DVL3 SMAD1 LRRC17 FGF11 TDG PLCB1 MYH9 MKI67 MAPK10 NR1H4 BNIP2
FGF18 MRTFA RARS1 TCIM IRF5 MYOD1 SERPINE1 UBR5 PVR GABARAPL1 USH2A TNF ROBO4 SELL ASCL1 FAM20C SHH DOK1 MSX2 SMAD9 SPTAN1 CBY1 GAB2 LRRN1 CAPN1
BFSP1 EPHA1 RARA GATA2 DLL1 GNRHR TP53BP1 PTEN CD40LG SLCO5A1 HOXD13 COL3A1 PTPRO PPP2CA NKX3-1 LINGO1 WWTR1 CCNB1 SUMO1 SLC20A2 TACR3 FOXP1 CBL NOTCH2NLA WNT9A
NDST4 NTN5 MAG ABCB1 RPS6 PLAUR NUP98 H3C4 ITGB1 PTPRC TLR9 CNTRL REM1 SIRT1 IKBKB WNT16 GAD2 PPM1D MAP2K1 CRABP1 TAB3 ZMYM2 BRD4 PGRMC2 CDH2
WNT7A DDR2 RPS27A DUSP1 PGAM1 HDAC1 CIITA IRS1 TLR4 TNFRSF10B GABRA1 SIGLEC1 ITGB2 ENAH H3C7 MAF FOXD3 E2F6 CBFA2T3 BBS9 CADM3 SCRIB CDK2 EXT1 IQGAP1
HTR1A PLCL2 STAT3 CD9 RHOA DVL1 FGF3 GATA1 ID2 CCR6 FLT3 DLX6 LMX1A SOX5 STAT5A ADAMTS5 APLP1 DKK4 PLCE1 DKK1 HS6ST1 BICC1 TACC3 TBX6 TNFSF13
H3C2 APOD ITGA5 TIMP3 YAP1 H3C12 CD200 STAT4 FURIN EPO GREM1 ACP5 FRAS1 U2AF1 HMGB1 CCL21 SMAD7 HOXA3 KISS1 ACVR2B LOX VIM ADAM9 FST TERT
SLC5A8 IL2 PCBP2 OMG FSHB CDKN1C SEMA7A GCK CEP43 HOXB4 PCSK1 SOX4 NIN EFNA1 DOK2 LHX8 LRSAM1 SEMA6D ELANE ARID3A BMP6 TAGLN FGF1 KRT18 PTPRG
MMP9 CPSF6 EPHA10 IPMK PRRX1 MSX1 CEP57 RASA1 SULF2 TOP2A PLCG2 ZFTA DISC1 RGCC RBFOX3 TM2D2 AURKA CD4 MYBL1 HINFP ACTA1 OTX2 RAB11FIP1 EPHA7 FGF5
EIF2AK3 ZMYM4 CXCR4 KIT KMT2C CCND3 NPM1 MMP3 ACVR1 E2F3 NRG3 PAX4 WWP2 NEDD4 VWA1 SDHB TUBA1A WNT3A SLC22A12 KIR2DL3 FDPS GRB2 EGR2 IGF2BP2 FBXW7
DNMT3A NPAS1 GYPC FGF6 NEDD8-MDP1 PVALB CAPN2 KAT2B PTN EGR1 NUDT6 WWP1 SOX17 FGFRL1 SNAI2 NEUROG1 CDC25A CASP3 NUAK1 CAPN10 TGFB1 PLCD4 LCTL ZNF112 CYP7A1
IGF2R WNT4 OLIG3 COL12A1 GPC5 KMT2B VEGFA LPP RUNX3 NOS3 IGFBP3 CDX2 ESYT2 PTK6 H3C8 BIRC2 SUFU GBX2 FGF13 SHC1 ANTXR1 RICTOR KCNN4 REL HPRT1
SHC3 ENO1 DUSP7 LRRC4C NR3C1 IGFBP7 NTF3 SFRP4 SLA EYA4 DLL3 ROBO1 TRPV5 CYP26B1 GNRH2 GRHL2 INS-IGF2 BMP8A PI3 ROBO3 SALL4 CX3CL1 RNF168 GRAPL COL14A1
PSEN1 TBK1 TGFB3 RRAS2 NCK1 FZD1 DNM2 NKD1 NR5A1 HBEGF TMPRSS2 MEF2A CDK6 RUNX1 HAS2 IL10 PTER HOXB6 CCRL2 UBTF DDHD2 PTPRQ ASH2L CCND1 SHB
SLC6A7 CDH17 ITGB3 ARIH2 JAK1 FOXM1 FGFR2 EPHB4 NOG SLC1A3 FAM131B FABP7 WNT2 CSMD3 DCBLD2 CD68 GRB14 NTNG1 GJA1 GSK3B PML GPC2 IL17A SP8 UCP1
CRIPTO IRF6 ACTG1 IDH1 FOXO1 WNT3 TYMS DPM1 SEPTIN14 SEMA6A TRAF1 SLIT3 BRCA2 ANXA5 ZNF217 MYOG UBQLNL CBLB FZD2 PRDM1 SMUG1 BCR DOCK6 NCOA3 PHEX
CTNNB1 U2AF1L4 CHD4 IL7 AGRN SLC2A4 SERPINE2 PPP1R3A CNTN2 RB1 RUNX1T1 SUV39H1 UBL7 MSTN CREBBP OLIG2 SHOC2 LAPTM4B HOXA9 UNC5B PTPN11 MEOX2 FGF12 LNX2 HOXA5
SLC6A9 CHD3 BANK1 BOC GABARAP HLA-DQA1 RANGAP1 RELN CYP19A1 CXCL12 ETV5 FOXC1 FOXG1 ATF2 FGF14 TSPAN8 DNTT MESP1 SIRPA BMP8B ID1 STAT1 CRTC2 GP6 LRIG3
BCL2L1 ACTA2 BMPR1B ESR1 DUSP5 GFAP COL1A2 CHD5 FGF2 KMT2D BRAF CD34 NOTCH3 SOX3 GPD2 GOLGA7B IRX3 IL1A ROBO2 PAX1 TIAM2 EPHB2 PTPN1 B2M LSM1
NHLH1 WNT10B PTS CDH11 ADAM12 FCGR1BP MDK LTBP3 EPHX2 CXCL8 OPCML GAB1 ANPEP UBQLN1 DOCK1 RBPJ PTK2B LETM2 PIK3CB ITGB6 CREB1 FGF8 TNFSF10 PHC3 MDM4
TGFB1I1 SYK PUM2 ESD PRKDC RANBP2 FAM151B DLX3 SLC2A2 LRRC15 ACVR2A MRAP USHBP1 RHOJ RBL1 MAPK3 BMP15 ITGA2B EIF3A NPAS3 RPS6KA3 SIN3A SPON1 NEK6 RBM24
CDKN2C ANGPT2 EN2 COL16A1 HOXA2 OTUD6A NKX2-3 SULF1 PPP1R26 TP63 HMGCR CDX4 COL4A5 SEMA3D HNF1A MMP14 WFDC1 LGR5 BMPR2 MAZ MPZL1 CASP7 NAV2 CSF1 WNT5A
ALB KPNB1 TUBA3C CNTN5 PLXND1 ZIC3 CDKN1B VANGL2 UNC5C PARK7 GPC3 STUB1 NCOR1 FOXF1 NTRK3 CD274 ZNF274 LRIT1 PECAM1 MAP2K7 PLAG1 COL9A1 SLC34A3 VCX3A DGCR8
EPHA5 FGF16 ZFPM2 MED12 RAPGEF1 LHX3 CTSK BIRC5 CCN2 NRG1 WNT11 NTRK1 APTX ELOVL6 FZD9 GNAS SLAMF1 RHEB HES5 DECR1 HDAC3 IL2RG VDR WNT8B LGR4
XIAP NFATC1 IGFBPL1 PRAM1 SMARCA1 NEURL1 S100B ROCK2 YWHAZ MXRA5 SPRY2 ONECUT1 HSP90AB1 LRIT3 H3C1 E2F4 ABCG2 FZD7 FGF22 PPARG ELN HSPA4 MAP1LC3C MAP1LC3B TFRC
VCP DRD1 EDNRB GRB10 FANCD2 DLK1 SPINT2 PAX7 PRDM10 PTPN22 RPS6KB1 RGS8 ARMH4 ADIPOQ LRP1B NPPC RAD52 NKX6-2 E2F2 NANOG MAP1LC3A RPS6KA1 HLA-C CRTC1 BCAN
NRG2 PARD6A PPARA PPP2R2A ESX1 GCM2 SELP NPY SULT2B1 FEZF2 CD58 LGALS4 SKP2 MYO18A JAG2 COL4A6 TNFRSF14 ETS1 SH3BP2 POSTN DDX55 CD244 PLCD3 DLL4 GFRA1
LEP FZD8 FAU ITGA6 PROM1 HDAC9 PPP2R2D PLG ATRX MMP8 THBS1 NID1 PLCG1 GDF6 SPI1 ZIC2 NCAM2 IGFBP5 BCL6 MAGEC2 PLPBP CADM4 COL4A3 F10 NR2E1
E2F8 MAPKAPK5 TBX2 ZIC1 PIK3C2B SEMA3C ALDH7A1 NKX3-2 MREG CD38 NKX2-8 IL4 NEUROD1 RBFOX2 NECTIN1 SP1 CSPG4 H3C11 SMAD3 RARG DHFR BMP3 RAP2A HOXB7 DUSP12
FSCN1 PTPN6 PTBP1 MUSK KISS1R RASSF1 FLNA LAD1 GNA11 UBQLN2 MYH6 NR2F1 HLA-DQB1 WIF1 ITGAM APLP2 PTBP2 VAV2 CSMD1 BRCA1 CTNNA1 NES NR0B1 LAMC1 SMAD2
ELF3 WNT7B PITX2 GAPDH GNAI1 CDH1 SIX2 ERBB3 VWF TGFA CFP HGFAC SHF DNER ATOH1 COL10A1 E2F7 RHOB TNFSF13B NEURL1B TRIM17 NODAL TFPI2 PIK3R2 FZD6
HMOX2 GALNT3 CEP350 PLK1 SRF EFNB2 FEZF1 ABCC8 TRIM33 HEY1 FAM8A1 JUN WDTC1 NTF4 RTN1 BCOR GCG TXK ROS1 CYP26A1 CNTN1 SUPT5H RPF1 SLC45A3 SPRED1
IGLL5 MMP13 COL17A1 DMP1 TYK2 TIMP1 FIZ1 ST8SIA4 BMP1 GAS6 IL6 MYOCD EMSY NOSTRIN KLF2 TPM2 PROK1 DOCK3 COL4A2 COL13A1 TEK FHIT ADGRA2 CA4 TRPS1
MTDH IDH2 SMARCE1 FGFBP1 AR PDGFD MMP12 NEDD8 FGF7 FGF23 TNFRSF25 ANGPTL2 KAT6A SLC34A2 CCNE1 ZKSCAN7 SFRP1 HOXC4 DUSP6 WFS1 IAPP GRB7 TIMP4 COL2A1 FCGR1A
TBX22 COL4A1 WAS NFKBIA TENM3 NFATC4 HGF RPTOR NSD1 MYD88 CALB2 SOX1 CTSG EP300 SPP1 CD22 INPP4B JAK2 ETS2 DLX5 RET UBQLN4 LATS2 PSMD9 NKX2-1
PTHLH FLRT2 MME EPHA6 IL6R GCKR FOS OGA FADD AFF3 PAX3 PLCB4 CITED2 GRAP2 TNFSF11 KIRREL1 TTN EPN1 FN1 TYR RPL3L CALU DNMT3B ETV6 SUZ12
SYT1 LRRN2 CBLN1 SCLY H3C6 SUMF2 TUBA3D CYP26C1 ROR2 LEPROT HAND2 CYP51A1 TOP1 CTTN CNPY1 SIX6 CDC25B MGMT SF1 ZBTB16 PROP1 ECT2 REV1 PCK2 CSF3R
HHEX DICER1 NRAS PAX5 ZNF750 L1CAM EDNRA TBX3 STK11 PTP4A3 SRC UBC HES7 TFDP1 UBBP4 HSPG2 PAX8 RAET1E NCK2 CDNF SEMA6C S100A8 QKI IFNG SYNGAP1
SOST IGDCC3 FOXE1 NTRK2 PPP3CA ITGA7 RAD23A SDHA TK1 NCOR2 HEPACAM2 PIK3R1 PDGFRA BRF2 ARHGEF1 KCNQ1 GUSB CD86 TCF7L1 ENPP1 EPN3 DOK5 FGR ICAM1 PPARGC1A
FYB1 EYS ARID1B ARID1A DLX2 CTLA4 BCL11B RXRA IGFBP2 WNT5B IGF1R ALX3 UBD CACNA1S CSF3 MCAM EGFLAM CDX1 POLI STAT6 FUT1 TBX4 AXL EHD1 NOTCH4
RAB23 IHH SLC5A12 SLC34A1 MYO7A RFC1 TBR1 EMX2 GLI2 CNTF KRAS HDGF EMX1 CDK9 KCNJ15 HFE RHOC BMI1 TNS1 CCN1 MSH6 THRB PADI4 GCH1 EDAR
SMARCA4 EXOC2 CASR MRC2 ZEB2 ESRP1 PBX1 PTGS2 TWIST1 ESRRB CTSL FREM1 NOX1 EPHA2 CTNND1 EZR TEC TPBG FOXL2 GATA3 IL3 KIF5B ATR CCNB2 BCAS1
CD24 SOS1 LDHA HS2ST1 PGM3 BRD2 WNT10A YES1 ARSH ADGRA1 DAZAP1 COL6A3 MAPK7 PIK3CA GAPT SPRED2 ZFP1 IKZF1 FLT4 COL11A2 NKX2-2 HNF4A MPDZ TNFRSF10D SPRY1
COL1A1 MECOM MGP MAP1LC3B2 RAB5A APP IDE DAB2IP ARAF NOTCH2 NRCAM IGSF21 TSC2 DOCK5 TRAF7 TRIM27 CDC42BPB HOXB3 ESRP2 FGFBP3 ADGRB3 GDF3 EPHB3 PPP2R1B ECT2L
MAPK9 INHA PINK1 LEPR SOX9 PTH1R LRRK1 ROR1 TJP1 SUMO3 HLA-DQA2 HMCN1 DVL2 FTO SDC1 CSF1R PIAS4 CALR CASP2 POMC SEMA5A ZEB1 SDC2 CRK FAS
TSPAN3 MET IFT88 LFNG LAMA1 IFNGR1 GALR1 NF1 SLC2A1 IGFBP4 CD40 ACKR3 NSMF MRC1 S100A4 LIN28A UBL4B KLB EFNB1 SVEP1 CAST HLA-DRB1 POLK TP53 BMP7
HOXD3 LIF NPTN NOTCH1 THBS2 INHBA MMP16 NEFL VEGFD ANG DCX ISL1 PKM SIN3B SHC2 MAFA SMIM23 FZD4 NELL1 TNFRSF9 POU5F1 PIK3CG PTH PTGFRN CNTFR
WNT2B CHEK1 PRDM14 GATA6 TLR2 MAPK8 ERCC1 NRP2 SLIT2 ITPR1 LRRC24 CEP120 MEF2C CYCS APPL1 GPC4 AREG CHRD EIF2S1 FBN2 RECQL4 POLR1A CD101 YARS1 BAG4
ERBB4 FNTA ANK2 GLI3 PTX3 SNCA EPS8 LHX4 HS6ST2 DROSHA MEIS2 SPRY3 TBX10 GNAQ NGFR FGFR1OP2 STOML2 CYP17A1 HOXA4 CD33 LRRK2 SHBG RPL3 MYH11 RAD23B
SMAD6 ANGPT4 CACNA1C SOX10 GDNF EIF3H DHH UBB H3-3A POTEF H3C3 BAIAP2L1 MST1R CLEC11A EIF4EBP1 CASP9 TUBA4A ISLR FOXA1 AASDHPPT FZD3 CNTN3 EDN1 PORCN SHANK1
LINC03042 PTPRU HDAC2 CDKN1A PDK1 UBL4A ISG15 AXIN2 SREBF1 MITF PDGFC ITGA2 LGALS1 FAT3 OASL SATB2 SEMA3F CRB2 KRT5 CAV1 BCL2L11 ITGAV RB1CC1 IRX2 MYC
SLC22A4 PGR WDFY2 KLK3 KCNJ11 SMIM20 HOXC13 H3C10 SPARC VSTM4 VTN NCAN SMURF2 TIMP2 PTPRN2 HLA-G WNT8A APLNR NSD3 ERBB2 TSLP ANGPT1 CUL3 ID4 FOXC2
FOXP2 PLCL1 GATA4 GSX2 HOXA7 PCSK9 NFKBIL1 KRTAP5-6 RHOF FIP1L1 GART BANF1 SMN2 ZFP64 SFTPC HNF1B ZFAND4 GABARAPL2 CASP8 TEAD4 SELE MATN2 IRS2 WT1 MAP4K4
IL17RA SLC25A16 CNTN6 FMOD GIPC1 LAMA4 ABL2 VAV1 SGCA CCL2 PLCD1 H3-3B SALL1 PPARD LEFTY1 PDGFRB FZD10 CDH5 NGF SFRP2 CASP6 CDK12 IRGM TNIK PLCH1
TRIM24 BARD1 COL11A1 LEFTY2 LEF1 OLIG1 MAPK14 DOK3 VCL SRRM1 GDF5 MYH10 IGFALS TGFBR3 ACTB OGT ABL1 PAX6 SLIT1 DLX1 ZMYM3 PRDM16 CLPTM1 MAPK11 ITGB7
SIX1 MDM2 OGN HAPLN2 SST SETD2 LCN2 JPH2 DUSP10 LCT ETV4 CD74 SNAP29 LRP5 MAD1L1 ACAN FZD5 FGF4 PROKR2 USP7 HMX1 HHAT NRP1 CDK4 KDM1A
SYP MAP2K2 TBP MEN1 PTPRZ1 FLNC FGF21 FGFBP2 SOCS2 PAX2 EYA2 SMAD5 ITCH ALK TPM3 SNAI1 COL6A1 MAPK8IP1 COIL CDKN2B LGALS8 PTCH2 ALDH1A1 BGLAP AGO2
HOXB1 FOXD1 EPS8L2 PDGFA AKT2 BACE1 PTK7 EFNA2 FGF17 DDX18 DAND5 MYCN SKI FRK GAP43 ADGRA3 SEMA5B KRT14 SEMA3B HMGA2 ETV1 PROX1 DDR1 NACC2 NEUROG2
RAF1 TNFAIP3 ELAVL3 CALD1 PIK3AP1 LHX1 GRIK2 MAPK1 DOK6 MESP2 LHX2 FUBP1 DCN ENO2 CCNA2 VWA7 AKT3 EPHB6 PIP4K2C RFX2 NDST3 FLRT1 HOXB2 IGSF8 WIPF1
HIF1A EPN2 TRAF4 SLC30A8 HSPA1A RNF130 TBXT TGFB2 TEAD1 LMNA MLH1 TNFRSF13B MXRA8 PXN CEBPA A1BG-AS1 IL17RD KITLG JAK3 SHANK2 CYP27B1 ENTHD1 PDP1 MBP CEP250
MMP7 EOMES COL15A1 DAXX TBX1 PLAU SMO LHB PIK3CD SIX3 CNTLN LRRTM1 AFP BDNF CR2 PLAT CD2AP FOXA2 CSF2 WNT9B CCND2 KIF11 HSP90AA1 PDX1 FMNL2
PIK3C2G RAC2 MEPE TACC1 DKK3 GPC1 ITGB5 RIN1 GAD1 PAX9 TET2 NTN3 CHD1 NEDD4L GDF11 EPCAM BTK MYCL FBN1 F3 COL4A4 FUS RCOR1 POU3F3 NTN1
VEGFB CDH3 ADAM10 GIGYF1 CKAP5 SDC3 PTK2 NFASC FRS2 WNT6 CDC20 KEAP1 SP7 NKX2-4 ACVRL1 DOK4 RACK1 JAG1 API5 ZFYVE9 SMURF1 LIFR ZNF703 ALDH1A2 BMP5
PLEK NAV3 FSTL1 DIO3 BMP4 LYN PIK3R3 RNF8 UBQLN3 PTCH1 IVL THY1 DMPK NFIB LRP6 H3-7 MKRN1 KLF4 KIAA1549 PTPRD ACVR1B PTPRB CEBPD ITGAX MSGN1
GTF2E2 GINM1 PLCZ1 RUNX2 LUM RASAL2 KDM6A BMPR1A CDC42 CYP21A2 KRT7 FIBP IGF1 RETN SALL2 KDR TNFRSF1A SEMA3A RSPO1 EFNA4 ALPL DUSP4 CD80 GPC6 FUT4
FOXN1 VCAM1 MT-ND2 PITPNM2 FYN AGER NKX2-5 PBRM1 CRB1 TGFBRAP1 EWSR1 CYP24A1 EPHA4 POR SHC4 NF2 CRKL GNRH1 IRX4 NEK7 TH EML4 PTPRF RORA UBE2I
SNX15 ITK COL7A1 MYF5 EPHB1 SENP1 SOX6 SUMO2 TBX18 HRAS NDST1 KLF1 CHIC2 INSR MUC1 TGFBR2 IGSF3 FOXJ1 NISCH DDX10 STS NECTIN3 NHERF1 RTN3 SPRY4
NEUROG3 PTPN13 MMP1 STAT5B FGF20 LCK CALCA PTPA GRAP ADAM17 ATM KLF5 PRKN ZNF148 JUP VLDLR TRIL PDGFB FOXO3 PLCB2 GZMB ENG INS ITPR3 CCDC6
HOXD11 ACTL6A EYA1 CUX1 LMX1B EVI2A TCF3 COL6A2 TYRO3 EFNA5 MMEL1 CDKAL1 CACNA2D1 EFNB3 CD8A FLG VEGFC SP3 FLT3LG ZAP70 SOX2 TFAP2B DOCK4 UNC5A BCAR1
ALX4 FLRT3 MMP2 TBX5 AKT1 MCL1 CALB1 KIF5A OLFM1 HEY2 RAD51 BMP2 WNT1 FNDC3A CREB5 E2F5 PTPRN CBLC RTN4R CCNE2 FLT1 SMARCB1 BGN VCAN SMN1
PLCH2 RYK EVPL CD44 FGF9 DDX31 COL5A2 FRS3 GOT1L1 UGDH VPREB1 MTOR IRX2-DT PF4 TNFRSF10A NCAM1 EZH2 RBL2 PLD1 PROK2 SETBP1 CTCF CHD7 FAT1 TGFBR1
ARID2 EFNA3 ROCK1 APOA1 VSX2 CDH13 ITGB4 HRH1
